KLHL41 (Homo sapiens): relations recorded in curated interaction databases

KLHL41 interacts with BEX4 (BioGRID) [PMID 33961781]; CUL3 (BioGRID) [PMID 15983046]; DYSF (BioGRID) [PMID 23414517]; ELAPOR1 (BioGRID) [PMID 33961781]; ESR2 (IntAct) [PMID 25604459]; FOXF2 (BioGRID) [PMID 33961781]; HNRNPAB (IntAct/BioGRID) [PMID 30021884]; IFRD1 (BioGRID) [PMID 30986853]; KLHL40 (IntAct/BioGRID) [PMID 28514442, 33961781]; MYBPC1 (IntAct/BioGRID) [PMID 23414517]; NEB (IntAct/BioGRID) [PMID 23414517, 30986853]; NRAP (IntAct/BioGRID/HPRD) [PMID 12692149, 23414517, 30986853]; PCNA (IntAct) [PMID 26030842]; POMP (IntAct/BioGRID) [PMID 23414517]; RBM4 (BioGRID) [PMID 30986853]; RBX1 (BioGRID) [PMID 15983046]; RCHY1 (IntAct/BioGRID) [PMID 25416956, 32296183]; SKIL (HPRD) [PMID 15231748]; SLC2A4 (BioGRID/HPRD) [PMID 16396496]; SNIP1 (HPRD) [PMID 15231748]; SPMIP2 (IntAct/BioGRID) [PMID 32296183]; TCAP (IntAct/BioGRID) [PMID 23414517]; TRIM10 (IntAct/BioGRID) [PMID 26186194, 28514442, 33961781]; UTP11 (IntAct/BioGRID) [PMID 26186194, 28514442, 33961781]; VHL (IntAct) [PMID 32814053].
KLHL41 is in a complex with CUL3 (IntAct) [PMID 14681455, 24959344, 25940086, 29249570, 30986853]; RBX1 (IntAct) [PMID 14681455, 24959344, 25940086, 29249570, 30986853].